Organism: Xenopus tropicalis
Source: Alliance of Genome Resources disease annotations
Evidence codes: IEA electronic annotation

Associated genes (1):
- ifnar1 (interferon alpha and beta receptor subunit 1): implicated via orthology, IEA based on IFNAR1 (Hsa)

Disease: immunodeficiency 106
A primary immunodeficiency disease that is characterized by increased susceptibility to viral infections beginning in infancy or early childhood and that has material basis in homozygous or compound heterozygous mutation in the IFNAR1 gene on chromosome 21q22.
Identifier: DOID:0061075
Synonyms: IMD106; immunodeficiency 106, susceptibility to viral infections
Parent terms: is a autosomal recessive disease; is a primary immunodeficiency disease
